# ubiquitin ligase activator activity

Organism: Homo sapiens
Source: Harmonizome dataset GO Molecular Function Annotations 2023
Set type: molecular function
Association: gene-molecular function associations from curated gene annotations
Measurement: association by literature curation

Genes (7):
- BTRC (beta-transducin repeat containing E3 ubiquitin protein ligase)
- CDC20 (cell division cycle 20)
- CDC20B (cell division cycle 20B)
- CDKN1B (cyclin dependent kinase inhibitor 1B)
- ENTREP1 (endosomal transmembrane epsin interactor 1)
- FZR1 (fizzy and cell division cycle 20 related 1)
- PEX12 (peroxisomal biogenesis factor 12)

Link: http://amigo.geneontology.org/amigo/term/GO:1990757
